Organism: Xenopus laevis
Source: Alliance of Genome Resources disease annotations
Evidence codes: IEA electronic annotation

Associated genes (1):
- cox16.L (cytochrome c oxidase assembly factor COX16 L homeolog): implicated via orthology, IEA based on COX16 (Hsa)

Disease: mitochondrial complex IV deficiency nuclear type 22
A COX deficiency, benign infantile mitochondrial myopathy that has material basis in homozygous mutation in the COX16 gene on chromosome 14q24.2.
Identifier: DOID:0070507
Synonyms: MC4DN22
Parent terms: is a autosomal recessive disease; is a COX deficiency, benign infantile mitochondrial myopathy
